Organism: Rattus norvegicus
Source: Alliance of Genome Resources disease annotations
Evidence codes: IEA electronic annotation

Associated genes (1):
- Elfn1 (extracellular leucine-rich repeat and fibronectin type III domain containing 1): implicated via orthology, IEA based on ELFN1 (Hsa)

Disease: Dursun-Ozgul neurodevelopmental syndrome
An autosomal recessive intellectual developmental disorder characterized by varying degrees of developmental disability, epilepsy, and movement disorders that has material basis in homozygous mutation in the ELFN1 gene on chromosome 7p22.
Identifier: DOID:0070792
Synonyms: DONDS
Parent terms: is a autosomal recessive intellectual developmental disorder
